# ammonium homeostasis

Organism: Sus scrofa
Source: Gene Ontology annotations
Aspect: biological process
Evidence codes: IBA biological aspect of ancestor; IEA electronic annotation

Any biological process involved in the maintenance of an internal steady state of ammonium.

Genes annotated directly (3):
- RHCG (Rh family C glycoprotein): involved in, IBA
- OTC (ornithine transcarbamylase): involved in, IEA
- RHAG (Rh associated glycoprotein): involved in, IBA

Further genes annotated to more specific terms (1):
- GLUL (glutamate-ammonia ligase)

Identifier: GO:0097272
Synonyms: ammonia homeostasis
Parent terms: is a inorganic ion homeostasis
Child terms with annotated genes: intracellular ammonium homeostasis (1)
